# Lung V2 (HLCA)-ann Level 4-EC Venous Pulmonary

Organism: Homo sapiens
Source: Enrichr library Azimuth 2023
Set type: marker genes of a cell type
Resource: https://azimuth.hubmapconsortium.org/

Genes (9):
IGFBP7, MGP, SPARCL1, IFI27, GNG11, CLDN5, AQP1, RAMP2, ACKR1
